Compound: PD137131
Species: Homo sapiens
Database: Probes & Drugs

Targets (4):
- ERBB2 (erb-b2 receptor tyrosine kinase 2): covalent; biochemical pActivity 6.89; cellular pActivity 6.89
- ERBB4 (erb-b2 receptor tyrosine kinase 4): covalent; biochemical pActivity 8.3; cellular pActivity 8.3
- JAK3 (Janus kinase 3): cellular pActivity 5.12
- EGFR (epidermal growth factor receptor): covalent; biochemical pActivity 7.1; cellular pActivity 7.34
